microRNA set: cell-cell junction assembly
Species: Homo sapiens
Database: miEAA, miRPathDB GO Biological process mature

microRNAs (13):
hsa-miR-1179 hsa-miR-128-1-5p hsa-miR-133a-5p hsa-miR-135a-5p hsa-miR-144-5p hsa-miR-145-5p hsa-miR-148a-3p hsa-miR-153-3p hsa-miR-155-5p hsa-miR-200b-3p hsa-miR-200c-3p hsa-miR-203a-3p hsa-miR-218-5p
